positive regulation of adaptive immune response based on somatic recombination of immune receptors built from immunoglobulin superfamily domains
Homo sapiens, Gene Ontology annotations

Any process that activates or increases the frequency, rate, or extent of an adaptive immune response based on somatic recombination of immune receptors built from immunoglobulin superfamily domains. An example of this process is found in the Gnathostomata.

Identifier: GO:0002824
Parent terms: is a positive regulation of adaptive immune response; is a regulation of adaptive immune response based on somatic recombination of immune receptors built from immunoglobulin superfamily domains
Regulates: positively regulates adaptive immune response based on somatic recombination of immune receptors built from immunoglobulin superfamily domains
Child terms with annotated genes: positive regulation of T cell mediated immunity (67); positive regulation of B cell mediated immunity (26); positive regulation of T-helper 1 type immune response (16); helper T cell enhancement of adaptive immune response (1); positive regulation of T-helper 17 type immune response (18)
Aspect: biological process
Evidence codes: IEA electronic annotation

Genes annotated directly (1):
- MALT1 (MALT1 paracaspase): involved in, IEA

Further genes annotated to more specific terms (103):
ARID5A, AZGP1, B2M, BRD2, BRD4, BTK, CARD9, CCR2, CD1A, CD1B, CD1C, CD1D, CD1E, CD226, CD4, CD55, CD7, CD81, CLCF1, CLEC6A, CLEC7A, CYRIB, DENND1B, EP300, FADD,
FBXO38, FZD5, HLA-A, HLA-B, HLA-C, HLA-DRA, HLA-DRB1, HLA-DRB3, HLA-E, HLA-F, HLA-G, HLA-H, HMCES, HSPD1, IL12A, IL12B, IL12RB1, IL18, IL18R1, IL1B, IL1R1, IL23A, IL23R, IL4, IL40,
IL6, KLHL22, KMT5B, KMT5C, MAD2L2, MAP3K7, MIR21, MLH1, MR1, MSH2, NECTIN2, NFKBID, NFKBIZ, NLRP10, NLRP3, NMU, OPA1, PAXIP1, PLA2G4A, PMS2, PRKAA1, PRKCQ, PRKCZ, PVR, RAET1E,
RAET1G, RAET1L, RIF1, RSAD2, SECTM1, SHLD1, SHLD2, SHLD3, SLAMF1, SLC11A1, SLC22A13, STX7, TBX21, TFRC, TGFB1, TNFSF13, TNFSF4, TP53BP1, TRAF2, TRAF6, TREM2, ULBP1, ULBP2, ULBP3, XCL1,
YWHAG, ZBTB1, ZP3
